Usher Syndrome
Homo sapiens, DisGeNET, all sources

UMLS: C0271097
Class: Disease or Syndrome

Score 0.3 or more (4):
MYO7A, PCDH15, HARS1, PLD4

Score 0.1 to 0.3 (13):
USH2A, USH1C, ADGRV1, CDH23, CEP250, ARSG, BBS1, GUCA1A, MT-TS2, CLRN1, PROM1, ZDHHC24, CDH23-AS1

Score below 0.1, mostly text-mined (51):
WHRN, USH1G, PDZD7, CIB2, GJB2, GC, HTC2, ABHD12, ESPN, CEP78, ACTB, ASAH1, ENG, FGF3, GBX2, MEF2C, MYO5B, NOTCH2, NUCB2, OMP, PEX6, RCVRN, PRPH2, RPGR, SOX3,
STATH, USH1E, WFS1, FZD4, OTOF, CIB1, IMMT, NINL, LPAR3, PHPT1, MYO15A, ASIC5, VEZT, INTS2, LGR6, MRGPRX3, MRGPRX4, GPR151, OXER1, LCA5, GPRC6A, MRGPRX1, FADS6, PCARE, VN1R17P,
GPR166P
